abnormal antigen presentation via mhc class ii
Mus musculus (genes given as human orthologs), Harmonizome dataset MPO Gene-Phenotype Associations

anomaly in the process by which peptide, bound to major histocompatibility complex class II, is presented to lymphocytes at the surface of antigen presenting cells (Mammalian Phenotype Ontology, MP_0005041)

Link: http://www.informatics.jax.org/searches/Phat.cgi?id=MP:0005041
Set type: phenotype
Association: gene-phenotype associations from phenotyping studies of knockout mice
Measurement: association by various assays depending on phenotype

Genes (22):
CIITA, STAT2, MARCHF1, IFNG, PRKDC, CSF2, STAT6, RFX5, TIRAP, RAG1, IL2, NUP98, HLA-DOA, TLR4, STAT1, LYN, HLA-DQA1, HLA-DMA, CD74, HLA-DQB1, UNC93B1, IL10
